GO term: D-aminoacyl-tRNA deacylase activity
Species: Candidozyma auris
Database: Gene Ontology annotations
Description: Catalysis of the reaction: a D-aminoacyl-tRNA + H2O = a D-alpha-amino acid + a tRNA + H+.  Removal of a D-amino acid from a charged tRNA.
Identifier: GO:0051499
Parent terms: is a aminoacyl-tRNA deacylase activity
Aspect: molecular function
Evidence codes: IEA electronic annotation

Genes annotated directly (1):
- B9J08_004155: enables, IEA
